Kinase: MINK1 (misshapen like kinase 1)
Species: Homo sapiens
Database: KEA3, mentha library
Content: binding partners from mentha

Interacting proteins (16):
ATM CDH1 HSF1 HSP90AA1 HSP90AB1 IER5 MAP4K4 NANOS2 NCK1 NCK2 NEDD4L NOP2 PPP1R15A RAP2A TEX264 TSEN15
